ZNF566 (zinc finger protein 566)
Homo sapiens, ChEA3 tissue library, pancreas

Content: genes co-expressed with the factor in samples of this tissue

Co-expressed genes (300):
ZNF230, SMIM8, IQCC, RPL7AP60, RP11-34P1.1, NANOGNB, ZNF90P1, PIWIL2, FUT2BP, LRRC10, RPL10P15, RP11-480I12.2, LIAS, LINS1, HLA-DPB2, HMGN1P10, RFTN1P1, RP11-114G11.3, AC016894.1, EID3, ZNF669, TRNAU1AP, HNRNPA1P72, MIXL1, RP11-106D4.3,
CTD-2542C24.2, TASP1, AL049794.1, ACTBP8, ZNF620, MINAR2, RP11-231P20.6, CTD-2301A4.3, R3HDM2P2, SHC1P2, ZNF573, GVQW1, C20orf144, ZNF567, RP3-337H4.6, OXCT2, RPL21P10, ZNF563, RPL35AP33, SPIN2B, ZNF716, ZNF726, AC008850.3, INGX, CTC-287O8.1,
HMGB1P39, PRAMEF19, C5orf63, SDR42E2, RP11-167N24.3, CCN6, PCGF6, MGAT4EP, AC006509.7, BP-2171C21.6, RP4-800M22.1, ZNF345, AC010150.1, RP11-795F19.5, Z97634.3, RP11-678L1.1, NIPSNAP3B, RP11-391J13.1, SCGB2A2, ZNF101P1, CEP76, ZC3H8, RRN3P1, RP11-4M23.4, LRTM1,
ETNPPL, SEPTIN14P8, ADAM5, RP11-346I3.2, AKAP5, GAPDHP42, FDPSP3, ELOCP22, RP11-344N17.9, NDUFAF4P1, YTHDF2P1, RP11-55K22.2, H4C1, ZNF773, C9orf85, RP11-63A23.2, POU5F1P5, RP3-499B10.3, SPANXN5, C2orf80, SETDB2, RPL23AP63, GTSF1, RP11-484L7.1, OGFOD1P1,
OXCT2P1, ZNF138, RP11-126M14.1, RP11-449I17.9, POTEB2, PPHLN1, CTBP2P2, MGAT4D, SPANXN1, NUTF2P4, SLC9B1P4, HNRNPA1P19, RP11-257K9.8, RPL22P19, OR2U1P, NLRP13, SPANXD, SLC9B1P2, RP11-758G22.2, CTC-281M20.3, RP11-39E3.5, ZNF766, SNX25P1, OR1K1, ZFP82,
MTND5P7, CRYGC, RP4-799G3.2, RP4-562J12.1, RP11-515C16.1, METTL21C, MTND4P7, HMGB1P32, AC009518.2, ARL2BPP10, FRG1KP, LRRC72, AC009518.3, ZNF527, YEATS4, RP13-638C3.6, TEX30, RP11-670E13.3, DUSP19, XXBAC-B476C20.10, FRG2HP, ANGPTL5, CLEC3A, HMGB3P11, IL3,
FRG2DP, ZNF487, DMBT1L1, FTLP6, DUSP11, RP11-488L18.6, RP11-9M16.3, CTD-2384B9.1, RP11-378J18.6, KRT18P24, SUB1P2, WDR83, RP11-423E7.1, RP11-382D8.5, ULK4P3, AP000350.6, RP11-236P24.1, RFESD, ZNF564, RP3-354N19.3, AC000367.1, RP11-844G16.1, KANSL2, SETP10, RP11-366M4.15,
ZNF540, NDUFAF4P4, RPL23AP46, RP11-483E23.3, RP11-271C24.3, KRABD4, RP11-177B4.1, PMS2, IRGM, RP4-631H13.4, RP11-235P11.1, BLZF2P, UBA52P5, AC116050.1, THUMPD2, DUXAP7, PIGX, PRR34, RP11-974F13.1, KRT18P15, HACE1, FAM209A, SHLD2P3, SRFBP1, AC005730.2,
FBXO40, RP11-114F3.5, RPL12P43, MTCO3P9, MTND1P10, RP11-72K17.2, ATP5MKP1, RPL7AP14, RP11-390G14.1, AC006033.22, AP000925.2, CTD-2521M24.4, NPM1P17, TAF8, RPL12P28, MAPDA, RP11-216N14.7, ERICH6B, RP13-213K19.1, RP5-859M6.1, HOATZ, AC025335.1, OR51B2, RP11-477G18.2, TBCCD1,
RP11-266L9.1, DYDC1, RP11-467H10.1, ZNF835, RP1-217P22.2, ULK4P2, GNB5, TERB1, RP11-111M22.2, ANAPC10, SLC10A1, RP11-534L20.4, RAD9B, HNRNPA1P11, MTFMT, NT5CP1, ZNF568, CTD-2372A4.1, WNT9B, ZNF674, ASB14, GDF5-AS1, HSPD1P7, CTC-543D15.1, RP11-18B3.2,
AC012454.4, PCDHA7, CTA-242H14.1, GCFC2, INSM2, GAPDHP39, RP5-1052I5.2, RSPH10B, ZFP14, EXD1, KLHL20, CYP1A2, ABHD1, CCDC38, CYP20A1, ASMT, SLC6A3, CGRRF1, UQCRHL, NDUFAF7, SLC25A33, RP11-209M4.1, HTR2C, MS4A5, SNTN,
FOXI3, RP13-130D24.1, SMURF2P1, ZNF222, ZIK1P1, RPL10P3, LRRC2, PMCHL1, RSPH10B2, EFCAB10, CTB-134H23.3, ZNF273, MTERF1, SLC47A1P1, RP11-2H8.4, CCDC83, BEND3P1, SMKR1, SGCZ, ZNF570, RP5-937E21.8, ZNF595, RO60, PCBD2, S100PBP
